Organism: Homo sapiens
Source: miEAA, NPInter mature

microRNAs (3):
- hsa-miR-382-5p
- hsa-miR-370-3p
- hsa-miR-665

microRNA set: NONHSAG022295
